Compound: PD002220
Species: Homo sapiens
Database: Probes & Drugs

Targets (12):
- CYP3A4 (cytochrome P450 family 3 subfamily A member 4): biochemical pActivity 4.6
- FBXO3 (F-box protein 3): biochemical pActivity 4.65
- FFP: biochemical pActivity 4.55
- HPGD (15-hydroxyprostaglandin dehydrogenase): biochemical pActivity 4.75
- KDM4E (lysine demethylase 4E): biochemical pActivity 4.8
- LMNA (lamin A/C): biochemical pActivity 4.9
- RECQL (RecQ like helicase): biochemical pActivity 4.85
- ALDH1A1 (aldehyde dehydrogenase 1 family member A1): biochemical pActivity 4.4
- TDP1 (tyrosyl-DNA phosphodiesterase 1): biochemical pActivity 5.85
- MAPT (microtubule associated protein tau): biochemical pActivity 4.8
- HSD17B10 (hydroxysteroid 17-beta dehydrogenase 10): biochemical pActivity 4.6
- MAPK1 (mitogen-activated protein kinase 1): biochemical pActivity 4.6
